hemorrhage
Mus musculus, Mouse Genome Informatics, Mammalian Phenotype annotations of single-gene genotypes

loss of blood from the vascular compartment to the exterior or into nonvascular body space as a result of rupture or severance of the blood vessels

Identifier: MP:0001914
Synonyms: bleeding; haemorrhage
Parent terms: is a abnormal blood circulation
Child terms with annotated genes: internal hemorrhage (381); genital hemorrhage (16); skin hemorrhage (12); epistaxis (1); placenta hemorrhage (20)
Further genes annotated only to more specific terms: 313

Genes whose perturbation gives this phenotype (350):
- Zfpm2: Zfpm2<tm1Sho>/Zfpm2<tm1Sho> PMID:10892744
- Ift122: Mbd4/Ift122<tm1Abc>/Mbd4/Ift122<tm1Abc> PMID:19000668
- Hmg20a: Hmg20a<em1(IMPC)J>/Hmg20a<em1(IMPC)J>
- Pdgfrb: Pdgfrb<tm10Sor>/Pdgfrb<tm10Sor> PMID:14624252; Pdgfrb<tm1Sor>/Pdgfrb<tm5Sor> PMID:11239463; Pdgfrb<tm1Sor>/Pdgfrb<tm1Sor> PMID:7958864; 1 more
- Setd5 (SET domain containing 5): Setd5<tm1.1Mgn>/Setd5<tm1.1Mgn> PMID:27864380
- Wnk1: Wnk1<Gt(OST38262)Lex>/Wnk1<Gt(OST38262)Lex> PMID:19644017
- Ache: Ache<em1(IMPC)Mbp>/Ache<em1(IMPC)Mbp>
- Mgat1: Mgat1<tm1Jxm>/Mgat1<tm1Jxm> PMID:8187759; Mgat1<tm1Pst>/Mgat1<tm1Pst> PMID:8290590
- Pkd2: Pkd2<tm2Som>/Pkd2<tm2Som> PMID:10615132; Pkd2<tm1Dwo>/Pkd2<tm1Dwo> PMID:12062060
- Rbm22: Rbm22<em1(IMPC)Mbp>/Rbm22<+>
- Tie1: Tie1<tm1Sato>/Tie1<tm1Sato> PMID:7596437; Tie1<tm1Jpa>/Tie1<tm1Jpa> PMID:8846781; Tie1<tm1Scba>/Tie1<tm1Scba> PMID:20223757; 2 more
- Arid2: Arid2<tm1a(EUCOMM)Wtsi>/Arid2<tm1a(EUCOMM)Wtsi> PMID:25299188
- Des: Des<tm1Cba>/Des<tm1Cba> PMID:8626040
- Nsdhl (NAD(P) dependent steroid dehydrogenase-like): Nsdhl<Bpa-8H>/Y PMID:15639195; Nsdhl<Str-1H>/Y PMID:15639195
- Chrnb1: Chrnb1<em1(IMPC)Bay>/Chrnb1<em1(IMPC)Bay>
- Fzd5: Fzd5<tm1Mmt>/Fzd5<tm1Mmt> PMID:11092808
- Abca1: Abca1<tm1Jdm>/Abca1<tm1Jdm> PMID:10878804
- Col4a2: Col4a2<ENU415>/Col4a2<+> PMID:17179069; Col4a2<ENU4003>/Col4a2<+> PMID:17179069; Col4a2<ENU415>/Col4a2<ENU415> PMID:17179069
- Treml1: Treml1<tm1Mcvic>/Treml1<tm1Mcvic> PMID:19436112
- Invs: Invs<em1(IMPC)Bay>/Invs<em1(IMPC)Bay>
- Fbn1: Fbn1<tm2Rmz>/Fbn1<tm2Rmz> PMID:10097121
- Grb2 (growth factor receptor bound protein 2): Grb2<tm2Paw>/Grb2<tm2Paw> PMID:11369229
- Tax1bp1: Tax1bp1<GT(RRJ464)Byg>/Tax1bp1<GT(RRJ464)Byg> PMID:17703191
- Tom1l2: Tom1l2<Gt(XG909)Byg>/Tom1l2<Gt(XG909)Byg> PMID:18343975
- Xpo5: Xpo5<em1(IMPC)Mbp>/Xpo5<+>
- Grip1: Grip1<eb>/Grip1<eb>
- Cc2d2a: Cc2d2a<tm1Asw>/Cc2d2a<tm1Asw> PMID:24947469
- Itgb3: Itgb3<tm1Hyn>/Itgb3<tm1Hyn> PMID:9916135
- Kat2a (K(lysine) acetyltransferase 2A): Kat2a<tm1Nkt>/Kat2a<tm1Nkt> PMID:11027331
- Plvap: Plvap<tm1e(EUCOMM)Hmgu>/Plvap<tm1e(EUCOMM)Hmgu> PMID:22782339
- b2b954Clo: b2b954Clo/b2b954Clo
- F2r: F2r<tm1Ajc>/F2r<tm1Ajc> PMID:11533492
- Kcnj13: Kcnj13<tm1b(KOMP)Wtsi>/Kcnj13<tm1b(KOMP)Wtsi>
- Ccdc186: Ccdc186<em1(IMPC)Mbp>/Ccdc186<em1(IMPC)Mbp>; Ccdc186<em1(IMPC)Mbp>/Ccdc186<+>
- Meis2 (Meis homeobox 2): Meis2<tm1.2Zkoz>/Meis2<tm1.2Zkoz> PMID:26545946
- Itgav: Itgav<tm1Hyn>/Itgav<tm1Hyn> PMID:9827803
- Pcsk5: Pcsk5<tm1b(KOMP)Mbp>/Pcsk5<tm1b(KOMP)Mbp>
- Kif1b: Kif1b<tm1b(KOMP)Wtsi>/Kif1b<tm1b(KOMP)Wtsi>
- Zc3h4: Zc3h4<em1(IMPC)Mbp>/Zc3h4<+>
- Kmt2a (lysine (K)-specific methyltransferase 2A): Kmt2a<tm1.1Mlc>/Kmt2a<tm1.1Mlc> PMID:21670200; Kmt2a<tm2.1Mlc>/Kmt2a<tm2.1Mlc> PMID:24040009
- Cars2: Cars2<em1(IMPC)Bay>/Cars2<+>
- Cwc22: Cwc22<em1(IMPC)Mbp>/Cwc22<+>
- Osr1: Osr1<tm2.1Jian>/Osr1<tm2.1Jian> PMID:21462293
- Tent5c (terminal nucleotidyltransferase 5C): Tent5c<tm1b(KOMP)Wtsi>/Tent5c<tm1b(KOMP)Wtsi>
- Myo1e: Myo1e<Gt(ROSA)74Sor>/Myo1e<Gt(ROSA)74Sor> PMID:17143286
- Gata4: Gata4<tm1Sho>/Gata4<tm1Sho> PMID:11297508
- Arhgap31: Arhgap31<em1(IMPC)Bay>/Arhgap31<em1(IMPC)Bay>
- Fes: Fes<tm2Mcs>/Fes<+> PMID:11977979
- Enkur: Enkur<em1(IMPC)Mbp>/Enkur<em1(IMPC)Mbp>
- Ngfr: Ngfr<tm1Gdc>/Ngfr<tm1Gdc> PMID:11559852
- Arhgap28: Arhgap28<em1(IMPC)Mbp>/Arhgap28<em1(IMPC)Mbp>
- Psmf1: Psmf1<tm1a(EUCOMM)Hmgu>/Psmf1<tm1a(EUCOMM)Hmgu> PMID:31754024
- Vezf1: Vezf1<tm1Stmn>/Vezf1<tm1Stmn> PMID:15882861
- Prrc2b: Prrc2b<tm1a(EUCOMM)Wtsi>/Prrc2b<tm1a(EUCOMM)Wtsi>
- Rspo3: Rspo3<tm1.2Jcob>/Rspo3<tm1.2Jcob> PMID:22610508; Rspo3<tm1.1Arte>/Rspo3<tm1.1Arte> PMID:18842812
- Pkd1: Pkd1<tm1Rsa>/Pkd1<tm1Rsa> PMID:11593033; Pkd1<tm2.1Ggg>/Pkd1<tm2.1Ggg> PMID:15579506; Pkd1<tm1Ggg>/Pkd1<tm2.1Ggg> PMID:15579506; 5 more
- Braf: Braf<tm1Zim>/Braf<tm1Zim> PMID:9207797
- Mapk7: Mapk7<tm1Jsca>/Mapk7<tm1Jsca> PMID:14675480
- Ep300: Ep300<tm1Reck>/Ep300<+> PMID:14517255
- Amot: Amot<tm1Bhr>/Amot<tm1Bhr> PMID:12676095; Amot<tm1Bhr>/Y PMID:12676095
- Ugp2: Ugp2<em1(IMPC)Bay>/Ugp2<+>
- Acvrl1: Acvrl1<tm1Enl>/Acvrl1<+> PMID:12588795; Acvrl1<tm2.2Spo>/Acvrl1<tm2.2Spo> PMID:17911384
- Tbx20: Tbx20<em1(IMPC)Mbp>/Tbx20<em1(IMPC)Mbp>
- Tdg (thymine DNA glycosylase): Tdg<tm1.1Abc>/Tdg<tm1.1Abc> PMID:21722948
- F3: F3<tm1Jld>/F3<tm1Jld> PMID:8692802; F3<tm1Gjb>/F3<tm1Gjb> PMID:9192667
- Mirc55: Mirc55<tm1.1Eno>/Mirc55<tm1.1Eno> PMID:18694565; Mirc55<tm1.1Cjku>/Mirc55<tm1.1Cjku> PMID:18987025
- Tab1 (TGF-beta activated kinase 1/MAP3K7 binding protein 1): Tab1<tm1Geny>/Tab1<tm1Geny> PMID:12464436; Tab1<tm1.1Mis>/Tab1<tm1.1Mis> PMID:18693278
- Trp53: Trp53<bhy>/Trp53<bhy>
- Commd9: Commd9<Gt(AQ0362)Wtsi>/Commd9<Gt(AQ0362)Wtsi> PMID:26553930
- Efemp2: Efemp2<tm1Dgen>/Efemp2<tm1Dgen> PMID:16478991
- C1galt1c1: C1galt1c1<tm1.2Rdcu>/C1galt1c1<+> PMID:20439703
- Rexo1: Rexo1<em1(IMPC)J>/Rexo1<em1(IMPC)J>
- Runx1: Runx1<tm1Spe>/Runx1<tm1Spe> PMID:8622955; Runx1<tm1Dez>/Runx1<+> PMID:9054947; Runx1<tm1Medv>/Runx1<tm1Medv> PMID:16496309; 3 more
- Parva (parvin, alpha): Parva<tm1Ref>/Parva<tm1Ref> PMID:19798050
- Lrp1 (low density lipoprotein receptor-related protein 1): Lrp1<tm1.1(KOMP)Wtsi>/Lrp1<tm1.1(KOMP)Wtsi>
- Map3k7 (mitogen-activated protein kinase kinase kinase 7): Map3k7<Gt(XB444)Byg>/Map3k7<Gt(XB444)Byg> PMID:16556914
- Lpar4: Lpar4<tm1Sati>/Y PMID:20713964; Lpar4<tm1Sati>/Lpar4<tm1Sati> PMID:20713964
- Faf2: Faf2<em1(IMPC)Mbp>/Faf2<em1(IMPC)Mbp>
- Sufu (SUFU negative regulator of hedgehog signaling): Sufu<rgsc2062>/Sufu<rgsc2062> PMID:25760946
- Wasf2: Wasf2<tm1Tta>/Wasf2<tm1Tta> PMID:12879075; Wasf2<tm1Fwa>/Wasf2<tm1Fwa> PMID:12853475
- Trappc9: Trappc9<tm1a(EUCOMM)Wtsi>/Trappc9<tm1a(EUCOMM)Wtsi>
- S1pr1: S1pr1<tm1Rlp>/S1pr1<tm1Rlp> PMID:11032855; S1pr1<tm1Rlp>/S1pr1<tm1Rlp> PMID:16314531
- Lpar1: Lpar1<tm1Jch>/Lpar1<tm1Jch> PMID:11087877
- Xpo1: Xpo1<em1(IMPC)Mbp>/Xpo1<+>
- Plod1: Plod1<tm1Soin>/Plod1<tm1Soin> PMID:17197443
- Got2: Got2<em1(IMPC)Mbp>/Got2<em1(IMPC)Mbp>
- Tmem131 (transmembrane protein 131): Tmem131<em1(IMPC)J>/Tmem131<em1(IMPC)J>
- Plec: Plec<tm1Gwi>/Plec<tm1Gwi> PMID:9389647; Plec<tm2Gwi>/Plec<tm2Gwi> PMID:9389647
- Serpinc1: Serpinc1<tm1Sai>/Serpinc1<tm1Sai> PMID:11018075
- Rap1b: Rap1b<tm1Gwht>/Rap1b<tm1Gwht> PMID:15696195
- Reck (reversion-inducing-cysteine-rich protein with kazal motifs): Reck<tm1Ito>/Reck<tm1Ito> PMID:20691046
- Crk: Crk<tm1.1Cur>/Crk<tm1.1Cur> PMID:16880535
- Glrb: Glrb<spa>/Glrb<spa> PMID:4323808
- Shb: Shb<tm1.1Miwe>/Shb<tm1.1Miwe> PMID:17676633
- Trp53bp2: Trp53bp2<tm1Xlu>/Trp53bp2<+> PMID:27447114
- Fbxl5: Fbxl5<tm1Kei>/Fbxl5<tm1Kei> PMID:21907140
- Sp2: Sp2<tm1Sus>/Sp2<tm1Sus> PMID:20221402
- Ovol2: Ovol2<tm1Sito>/Ovol2<tm1Sito> PMID:17573777
- Ptov1: Ptov1<em1(IMPC)Bay>/Ptov1<em1(IMPC)Bay>
- Pros1: Pros1<tm1.1Ansc>/Pros1<tm1.1Ansc> PMID:19567881; Pros1<tm1.2Grl>/Pros1<tm1.2Grl> PMID:19729839
- Adm: Adm<tm1Hku>/Adm<tm1Hku> PMID:11602502
- Hspg2: Hspg2<tm1Ref>/Hspg2<tm1Ref> PMID:10579729
- Pmm2: Pmm2<tm1.1Cknr>/Pmm2<tm2.1Cknr> PMID:22157680
- Rit1: Rit1<tm1.1Tumg>/Rit1<+> PMID:30898653
- Slc13a4: Slc13a4<tm1a(EUCOMM)Wtsi>/Slc13a4<tm1a(EUCOMM)Wtsi> PMID:26292834
- Itga7: Itga7<tm1Burk>/Itga7<tm1Burk> PMID:16003770
- Lats2: Lats2<tm1Raz>/Lats2<tm1Raz> PMID:15343267
- F9: F9<tm1Dws>/Y PMID:9354664; F9<tm1Emg>/Y PMID:9639513
- Men1: Men1<tm1Zqw>/Men1<tm1Zqw> PMID:12782272
- Lsr: Lsr<tm1Mdar>/Lsr<tm1Mdar> PMID:15265030
- Fgl2: Fgl2<tm1Pam>/Fgl2<tm1Pam> PMID:12840059
- Csnk2a1: Csnk2a1<tm1Dcs>/Csnk2a1<tm1Dcs> PMID:17954558
- Ube4b: Ube4b<tm1Kei>/Ube4b<tm1Kei> PMID:16314518
- Cgn: Cgn<tm1b(KOMP)Wtsi>/Cgn<tm1b(KOMP)Wtsi>
- Gli3: Gli3<Xt>/Gli3<Xt> PMID:6049666
- Ap1m1: Ap1m1<tm1Schu>/Ap1m1<tm1Schu> PMID:10811610
- Cd2bp2: Cd2bp2<tm1.2Tbh>/Cd2bp2<tm1.2Tbh> PMID:26082520
- Cnnm2: Cnnm2<tm1.1(KOMP)Vlcg>/Cnnm2<tm1.1(KOMP)Vlcg>; Cnnm2<tm1.1(KOMP)Vlcg>/Cnnm2<+>
- Esrp1: Esrp1<em1(IMPC)Mbp>/Esrp1<em1(IMPC)Mbp>
- Col1a1: Col1a1<tm1Bst>/Col1a1<tm1Bst> PMID:14630726; Col1a1<Aga2>/Col1a1<+> PMID:18248096; Col1a1<m1Btlr>/Col1a1<m1Btlr>
- Kidins220: Kidins220<tm1.2Fces>/Kidins220<tm1.2Fces> PMID:22048155
- Zfand5: Zfand5<Gt(ROSA)72Sor>/Zfand5<Gt(ROSA)72Sor> PMID:17143286
- Diaph2: Diaph2<Gt(E093H03)Wrst>/Y
- Actg1: Actg1<tm1.1(KOMP)Vlcg>/Actg1<tm1.1(KOMP)Vlcg>; Actg1<tm1.1(KOMP)Vlcg>/Actg1<+>
- Vcan (versican): Vcan<em1Hwat>/Vcan<em1Hwat> PMID:31669737
- Strn3: Strn3<tm1b(KOMP)Wtsi>/Strn3<tm1b(KOMP)Wtsi>
- Sgpl1: Sgpl1<Gt(ROSA)78Sor>/Sgpl1<Gt(ROSA)78Sor> PMID:17143286
- Col27a1: Col27a1<em1(IMPC)Mbp>/Col27a1<em1(IMPC)Mbp>
- Lox: Lox<tm1Soin>/Lox<tm1Soin> PMID:12417550
- Slc12a5: Slc12a5<em1(IMPC)Mbp>/Slc12a5<em1(IMPC)Mbp>
- Pskh1: Pskh1<tm1b(EUCOMM)Wtsi>/Pskh1<tm1b(EUCOMM)Wtsi>
- Trim71 (tripartite motif-containing 71): Trim71<Gt(XA144)Byg>/Trim71<Gt(XA144)Byg> PMID:19098426
- Arf6: Arf6<tm1Yaka>/Arf6<tm1Yaka> PMID:16880525
- Jarid2 (jumonji and AT-rich interaction domain containing 2): Jarid2<jumonji>/Jarid2<jumonji> PMID:9376320
- Nxn: Nxn<em1(IMPC)Mbp>/Nxn<em1(IMPC)Mbp>; Nxn<em1(IMPC)Mbp>/Nxn<+>
- Selp: Selp<tm2Hyn>/Selp<tm2Hyn> PMID:11095738
- Foxm1: Foxm1<tm1.1Rhc>/Foxm1<tm1.1Rhc> PMID:15531365
- Dnmt3b: Dnmt3b<tm1Enl>/Dnmt3b<tm1Enl> PMID:16501171; Dnmt3b<em1(IMPC)Mbp>/Dnmt3b<+>; Dnmt3b<em1(IMPC)Mbp>/Dnmt3b<em1(IMPC)Mbp>
- Rad17: Rad17<tm1Maas>/Rad17<tm1Maas> PMID:15297881
- G6pdx: G6pdx<tm1Luz>/Y PMID:12169625; G6pdx<tm1Luz>/G6pdx<+> PMID:12169625
- Ackr3 (atypical chemokine receptor 3): Ackr3<tm1.1Twb>/Ackr3<tm1.1Twb> PMID:21246655
- Gata3: Gata3<tm1Gsv>/Gata3<tm1Gsv> PMID:18955134
- Tbr1 (T-box brain transcription factor 1): Tbr1<tm1.1(KOMP)Mbp>/Tbr1<+>; Tbr1<tm1.1(KOMP)Mbp>/Tbr1<tm1.1(KOMP)Mbp>
- Robo2: Robo2<em1(IMPC)Mbp>/Robo2<em1(IMPC)Mbp>
- Ptpn9: Ptpn9<tm1Dny>/Ptpn9<tm1Dny> PMID:16330817
- Bloc1s2 (biogenesis of lysosomal organelles complex-1, subunit 2): Bloc1s2<tm1.1(KOMP)Mbp>/Bloc1s2<tm1.1(KOMP)Mbp>
- Nprl3: Nprl3<tm1.1Drhi>/Nprl3<tm1.1Drhi> PMID:22538705
- Arid1a: Arid1a<m1Mag>/Arid1a<m1Mag> PMID:23129809
- Bltp1: Bltp1<tm1b(EUCOMM)Hmgu>/Bltp1<tm1b(EUCOMM)Hmgu>
- Fuz: Fuz<em1(IMPC)Mbp>/Fuz<em1(IMPC)Mbp>
- 2700049A03Rik: 2700049A03Rik<tm1.2Arte>/2700049A03Rik<tm1.2Arte> PMID:21750036
- F5: F5<tm1Dgi>/F5<tm1Dgi> PMID:8900278
- Sos1: Sos1<tm1Dlb>/Sos1<tm1Dlb> PMID:9030684; Sos1<tm1.2Rak>/Sos1<tm1.2Rak> PMID:21041952; Sos1<tm1.2Rak>/Sos1<+> PMID:21041952
- Flna: Flna<tm1.2Caw>/Y PMID:17172441
- Itgb1: Itgb1<tm1Ehi>/Itgb1<tm1Ehi> PMID:11980921; Itgb1<tm2Son>/Itgb1<tm2Son> PMID:12620989
- Eif4h: Eif4h<tm1b(EUCOMM)Wtsi>/Eif4h<tm1b(EUCOMM)Wtsi>
- Ift52: Ift52<em1(IMPC)Bay>/Ift52<em1(IMPC)Bay>
- Bmp10: Bmp10<tm1.1(Gdf2)Minh>/Bmp10<tm1.1(Gdf2)Minh> PMID:23812757
- Xiap (X-linked inhibitor of apoptosis): Xiap<tm1Vdr>/Xiap<tm1Vdr> PMID:22327219
- Zc3h11a: Zc3h11a<em1(IMPC)Mbp>/Zc3h11a<+>
- Cdon: Cdon<tm1Rsk>/Cdon<tm1Rsk> PMID:16648472; Cdon<tm2Rsk>/Cdon<tm2Rsk> PMID:16648472
- Hhat: Hhat<Tg(TFAP2A-cre)1Will>/Hhat<Tg(TFAP2A-cre)1Will> PMID:23055936
- F2: F2<tm1Sjd>/F2<tm1Sjd> PMID:9636195; F2<tm1Jes>/F2<tm1Jes> PMID:9636196
- Pknox1: Pknox1<Gt(OST71835)Lex>/Pknox1<Gt(OST71835)Lex> PMID:16847320
- Cm: Cm/Cm PMID:10196361
- Mbd4: Mbd4/Ift122<tm1Abc>/Mbd4/Ift122<tm1Abc> PMID:19000668
- Gxylt1: Gxylt1<em1(IMPC)Bay>/Gxylt1<em1(IMPC)Bay>
- Gna13: Gna13<tm1Soff>/Gna13<tm1Soff> PMID:15919816
- Smad5: Smad5<tm1Cxd>/Smad5<tm1Cxd> PMID:10079220
- Cul7: Cul7<tm1Jdec>/Cul7<tm1Jdec> PMID:12904573
- Foxp1: Foxp1<tm1Eem>/Foxp1<tm1Eem> PMID:15342473
- Fbln1: Fbln1<tm1Tmpl>/Fbln1<tm1Tmpl> PMID:11564885; Fbln1<Gt(XST011)Byg>/Fbln1<Gt(XST011)Byg> PMID:18538758
- Plpp3: Plpp3<tm1Stw>/Plpp3<tm1Stw> PMID:12925589; Plpp3<tm3.1Stw>/Plpp3<tm3.1Stw> PMID:17610274
- Ss18: Ss18<tm1Adg>/Ss18<tm1Adg> PMID:16926188
- Krt14: Krt14<tm1.1(KOMP)Vlcg>/Krt14<tm1.1(KOMP)Vlcg>; Krt14<tm1.1(KOMP)Vlcg>/Krt14<+>
- l11Jus18: l11Jus18/l11Jus18 PMID:12955145
- Tiparp: Tiparp<Gt(ROSA)79Sor>/Tiparp<Gt(ROSA)79Sor> PMID:17143286
- Vps25: Vps25<m1Lis>/Vps25<tm1(KOMP)Vlcg> PMID:25373905
- Mb: Mb<tm1Wlm>/Mb<tm1Wlm> PMID:11304494; Mb<tm1Wlm>/Mb<+> PMID:11304494
- Pccb: Pccb<tm1.1(KOMP)Vlcg>/Pccb<tm1.1(KOMP)Vlcg>; Pccb<tm1.1(KOMP)Vlcg>/Pccb<+>
- Tbc1d32: Tbc1d32<em1(IMPC)J>/Tbc1d32<em1(IMPC)J>
- Nedd4 (neural precursor cell expressed, developmentally down-regulated 4): Nedd4<tm2Bros>/Nedd4<tm2Bros> PMID:20159449
- Trp63: Trp63<tm2Brd>/Trp63<+> PMID:16107615
- T (brachyury, T-box transcription factor T): T/T
- Dnm1: Dnm1<tm1.1(KOMP)Vlcg>/Dnm1<tm1.1(KOMP)Vlcg>; Dnm1<tm1.1(KOMP)Vlcg>/Dnm1<+>
- Smg5: Smg5<em1(IMPC)Mbp>/Smg5<+>
- Zfp950: Zfp950<Gt(ROSA)76Sor>/Zfp950<Gt(ROSA)76Sor> PMID:17143286
- Apob: Apob<tm4Sgy>/Apob<tm4Sgy> PMID:9502790
- Notch2: Notch2<tm1Grid>/Notch2<tm1Grid> PMID:11171333
- Smarcd3: Smarcd3<tm1.2Bbr>/Smarcd3<tm1.2Bbr> PMID:29183906
- Cbfb: Cbfb<tm1Spe>/Cbfb<tm1Spe> PMID:8929538
- Hif1a: Hif1a<tm1.1Mcs>/Hif1a<+> PMID:16510872
- Col1a2: Col1a2<oim>/Col1a2<oim> PMID:8446583
- Mybphl: Mybphl<tm1a(KOMP)Wtsi>/Mybphl<tm1a(KOMP)Wtsi>
- Memo1: Memo1<tm1b(EUCOMM)Wtsi>/Memo1<tm1b(EUCOMM)Wtsi>; Memo1<m1Will>/Memo1<m1Will> PMID:26746790
- Snai2: Snai2<tm1.1(KOMP)Vlcg>/Snai2<+>
- Ppp1r35: Ppp1r35<tm1.1(KOMP)Vlcg>/Ppp1r35<tm1.1(KOMP)Vlcg> PMID:32628936
- Itga2b: Itga2b<tm1Tlr>/Itga2b<tm1Tlr> PMID:10942384
- Mecr: Mecr<tm1a(EUCOMM)Wtsi>/Mecr<tm1a(EUCOMM)Wtsi> PMID:28369354
- Ubr2: Ubr2<tm1e.1(KOMP)Mbp>/Ubr2<tm1e.1(KOMP)Mbp>; Ubr2<tm1e.1(KOMP)Mbp>/Ubr2<+>
- Kl: Kl<m1Anu>/Kl<m1Anu>
- Phgdh: Phgdh<tm1b(KOMP)Wtsi>/Phgdh<tm1b(KOMP)Wtsi>
- Tmem17: Tmem17<em1(IMPC)Kmpc>/Tmem17<em1(IMPC)Kmpc>
- l11Jus39: l11Jus39/l11Jus39 PMID:12955145
- Adtrp: Adtrp<tm1.1Clu>/Adtrp<tm1.1Clu> PMID:30571485
- Fgg: Fgg<tm1Fjc>/Fgg<tm1Fjc> PMID:10980108
- Slitrk5: Slitrk5<tm2Vlcg>/Slitrk5<tm2Vlcg> PMID:20418887
- Pdgfb: Pdgfb<tm1Cbet>/Pdgfb<tm1Cbet> PMID:7958863
- Nalcn: Nalcn<em1(IMPC)Mbp>/Nalcn<+>; Nalcn<em1(IMPC)Mbp>/Nalcn<em1(IMPC)Mbp>
- Zfp36l2: Zfp36l2<tm2Pjb>/Zfp36l2<tm2Pjb> PMID:19633199
- Nf1: Nf1<tm1Fcr>/Nf1<tm1.1Par> PMID:11297510
- Rbm45: Rbm45<em1(IMPC)J>/Rbm45<em1(IMPC)J>
- Lrp5: Lrp5<tm1Dgen>/Lrp5<tm1Dgen> PMID:33497368
- Hmox1: Hmox1<em1(IMPC)Mbp>/Hmox1<+>
- Cep290: Cep290<em1(IMPC)Mbp>/Cep290<em1(IMPC)Mbp>
- Cflar: Cflar<tm1Mak>/Cflar<tm1Mak> PMID:10894163
- Ate1: Ate1<tm1Avar>/Ate1<tm1Avar> PMID:12098698; Ate1<tm1Akas>/Ate1<tm1Akas> PMID:18948421
- Mrtfb: Mrtfb<tm1Eno>/Mrtfb<tm1Eno> PMID:16204380
- Ptpn11: Ptpn11<tm1Bgn>/Ptpn11<tm1Bgn> PMID:15273746
- Syk: Syk<tm1Paw>/Syk<tm1Paw> PMID:7477353; Syk<tm1Tyb>/Syk<tm1Tyb> PMID:7477352
- Chrd: Chrd<tm1Emdr>/Chrd<tm1Emdr> PMID:12810603
- Bicra: Bicra<em1(IMPC)J>/Bicra<em1(IMPC)J>
- Ift172: Ift172<tm1Lmgd>/Ift172<tm1Lmgd> PMID:18930042; Ift172<tm2b(EUCOMM)Hmgu>/Ift172<tm2b(EUCOMM)Hmgu>
- Frem2: Frem2<my-F11>/Frem2<my-F11> PMID:16087869
- Ufsp2: Ufsp2<em1(IMPC)Mbp>/Ufsp2<+>
- Klf2 (Kruppel-like transcription factor 2 (lung)): Klf2<tm1Ling>/Klf2<tm1Ling> PMID:9859212; Klf2<tm1Jml>/Klf2<tm1Jml> PMID:9367982
- Sox18: Sox18<Ra-Op>/Sox18<Ra-Op> PMID:19429912
- Aurkb: Aurkb<tm1.2Mama>/Aurkb<tm2.2Mama> PMID:21613325
- Mllt10: Mllt10<em1(IMPC)Mbp>/Mllt10<em1(IMPC)Mbp>
- Gpr4: Gpr4<tm1Witt>/Gpr4<tm1Witt> PMID:17145776
- Pcnt (pericentrin (kendrin)): Pcnt<Gt(RRU388)Byg>/Pcnt<Gt(RRU388)Byg> PMID:25220058
- Slc26a9: Slc26a9<em1(IMPC)Mbp>/Slc26a9<em1(IMPC)Mbp>
- Gab1: Gab1<tm1Thir>/Gab1<tm1Thir> PMID:10779359
- Psen1: Psen1<tm1.1Tcs>/Psen1<tm1.1Tcs> PMID:21725313; Psen1<tm1Shn>/Psen1<tm1.1Tcs> PMID:21725313; Psen1<tm1Mpm>/Psen1<tm1Shn> PMID:21725313; 1 more
- Fos: Fos<em1(IMPC)Mbp>/Fos<em1(IMPC)Mbp>
- Dzip1l: Dzip1l<em1(IMPC)J>/Dzip1l<em1(IMPC)J>
- Tuba1a: Tuba1a<em1Rstot>/Tuba1a<em1Rstot> PMID:31386652; Tuba1a<em2Rstot>/Tuba1a<em2Rstot> PMID:31386652; Tuba1a<em1(IMPC)Bay>/Tuba1a<em1(IMPC)Bay>
- Ubp1: Ubp1<tm1Jmc>/Ubp1<tm1Jmc> PMID:15282311
- Nek8: Nek8<tm1Bei>/Nek8<tm1Bei> PMID:23274954
- Mut1293: Mut1293/Mut1293<+>
- Kat6a: Kat6a<tm1Avo>/Kat6a<tm1Avo> PMID:16651658; Kat6a<tm1Iki>/Kat6a<tm1Iki> PMID:16702405
- Dlg5: Dlg5<tm1b(EUCOMM)Wtsi>/Dlg5<tm1b(EUCOMM)Wtsi>; Dlg5<tm1b(EUCOMM)Wtsi>/Dlg5<+>
- Chd7: Chd7<Whi>/Chd7<+> PMID:16207732
- Scg5: Scg5<tm1Led>/Scg5<tm1Led> PMID:10089884
- Opa1: Opa1<lilr3>/Opa1<lilr3> PMID:20652258
- Pfdn1: Pfdn1<em1(IMPC)J>/Pfdn1<em1(IMPC)J>
- Stim1: Stim1<Sax>/Stim1<Sax> PMID:17965774
- Fermt3: Fermt3<tm1Ref>/Fermt3<tm1Ref> PMID:18662549; Fermt3<tm1b(KOMP)Wtsi>/Fermt3<tm1b(KOMP)Wtsi>
- Stxbp1: Stxbp1<tm1b(EUCOMM)Hmgu>/Stxbp1<tm1b(EUCOMM)Hmgu>
- Rbbp4: Rbbp4<em1(IMPC)Mbp>/Rbbp4<+>
- Rapgef1: Rapgef1<Gt(pGT1.8geo)5Pgr>/Rapgef1<Gt(pGT1.8geo)5Pgr> PMID:12466202
- Dlx3: Dlx3<em1(IMPC)Mbp>/Dlx3<+>
- Tulp3: Tulp3<tm1Jng>/Tulp3<+> PMID:11406614
- Mttp: Mttp<tm1Sgy>/Mttp<tm1Sgy> PMID:9671739
- Cacna1s: Cacna1s<tm1.1(KOMP)Vlcg>/Cacna1s<tm1.1(KOMP)Vlcg>
- Prdm1 (PR domain containing 1, with ZNF domain): Prdm1<tm1Rob>/Prdm1<tm1Rob> PMID:15750184; Prdm1<tm2Rob>/Prdm1<tm2Rob> PMID:15750184; Prdm1<tm1.1Clme>/Prdm1<tm1.1Clme> PMID:15750184; 1 more
- Ccn1: Ccn1<tm1Lfl>/Ccn1<tm1Lfl> PMID:12446788
- Cep97: Cep97<tm1.1(KOMP)Vlcg>/Cep97<tm1.1(KOMP)Vlcg>; Cep97<tm1.1(KOMP)Vlcg>/Cep97<+>
- Atp7a: Atp7a<Mo-Tohm>/Y PMID:16338116; Atp7a<Mo-Tohm>/Atp7a<+> PMID:16338116
- Adipoq: Adipoq<tm1Ish>/Adipoq<tm1Ish> PMID:15907819
- F13a1: F13a1<tm1Gdi>/F13a1<tm1Gdi> PMID:12529747
- Birc6: Birc6<tm1Sjen>/Birc6<tm1Sjen> PMID:15485903
- Prl8a2 (prolactin family 8, subfamily a, member 2): Prl8a2<tm1Soar>/Prl8a2<tm1Soar> PMID:17166917
- Mbd6: Mbd6<tm1.1(KOMP)Vlcg>/Mbd6<tm1.1(KOMP)Vlcg>; Mbd6<tm1.1(KOMP)Vlcg>/Mbd6<+>
- Ptk2 (PTK2 protein tyrosine kinase 2): Ptk2<tm1Imeg>/Ptk2<tm1Imeg> PMID:7478517; Ptk2<tm1Imeg>/Ptk2<tm1Imeg> PMID:12595342; Ptk2<tm1Heen>/Ptk2<tm1Heen> PMID:19776009; 1 more
- Kdm3b: Kdm3b<em1(IMPC)Tcp>/Kdm3b<em1(IMPC)Tcp>
- Eng: Eng<tm1Mle>/Eng<+> PMID:10562296
- Tbx4: Tbx4<tm1Pa>/Tbx4<tm1Pa> PMID:12736212; Tbx4<tm1.1Pa>/Tbx4<tm1.1Pa> PMID:12736212
- Tgfbr3: Tgfbr3<em1(IMPC)Mbp>/Tgfbr3<em1(IMPC)Mbp>
- Aloxe3: Aloxe3<em1(IMPC)Mbp>/Aloxe3<+>
- Jag1: Jag1<tm1Grid>/Jag1<tm1Grid> PMID:10196361; Jag1<Mhdahtu>/Jag1<Mhdahtu> PMID:11259677; Jag1<Mhdahtu>/Jag1<Slalom> PMID:11259677; 1 more
- Ecscr: Ecscr<tm1Iked>/Ecscr<tm1Iked> PMID:21593423
- Ttn: Ttn<shru>/Ttn<shru> PMID:15136139
- Vps36: Vps36<em1(IMPC)J>/Vps36<em1(IMPC)J>
- Togaram1: Togaram1<em1(IMPC)J>/Togaram1<em1(IMPC)J>
- Pygo2: Pygo2<tm1b(EUCOMM)Wtsi>/Pygo2<tm1b(EUCOMM)Wtsi>
- Pik3ca: Pik3ca<tm1Nbm>/Pik3ca<tm1Nbm> PMID:10196176
- Pcbp2: Pcbp2<tm1.2Salr>/Pcbp2<tm1.2Salr> PMID:26527618
- Tm2d3: Tm2d3<em1(IMPC)J>/Tm2d3<em1(IMPC)J>
- Fubp1: Fubp1<tm1.1Dlev>/Fubp1<tm1.1Dlev> PMID:26774856
- Vps4b: Vps4b<em1.1Nju>/Vps4b<em1.1Nju> PMID:33682352
- Glmn: Glmn<Gt(OST109778)Lex>/Glmn<Gt(OST109778)Lex> PMID:22405651; Glmn<em1(IMPC)Bay>/Glmn<em1(IMPC)Bay>
- Mycn: Mycn<tm1Par>/Mycn<tm1Par> PMID:1459449
- Znhit6: Znhit6<em1(IMPC)Mbp>/Znhit6<+>
- Gulo: Gulo<tm1Mae>/Gulo<tm1Mae> PMID:10639167
- Myh10: Myh10<em1(IMPC)J>/Myh10<em1(IMPC)J>
- Rnaseh2b: Rnaseh2b<tm1a(EUCOMM)Wtsi>/Rnaseh2b<tm1a(EUCOMM)Wtsi> PMID:22802351
- Flvcr1: Flvcr1<tm1Etol>/Flvcr1<tm1Etol> PMID:23187127
- Ddx3x: Ddx3x<tm1.2Lyou>/Ddx3x<+> PMID:27179789
- Mecom: Mecom<tm1Mmor>/Mecom<tm1Mmor> PMID:9256345; Mecom<tm1.1Miku>/Mecom<tm1.1Miku> PMID:18682242; Mecom<tm2.2Aspe>/Mecom<tm2.2Aspe> PMID:24586749
- Pgp: Pgp<tm1.2Ango>/Pgp<tm1.2Ango> PMID:27731369
- Tctn1: Tctn1<em1(IMPC)Mbp>/Tctn1<em1(IMPC)Mbp>; Tctn1<em1(IMPC)Mbp>/Tctn1<+>
- Smo: Smo<bnb>/Smo<bnb> PMID:9636176
- Brd2: Brd2<em1(IMPC)Wtsi>/Brd2<em1(IMPC)Wtsi>
- Mgrn1: Mgrn1<md-nc>/Mgrn1<md-nc> PMID:17075880; Mgrn1<md-2J>/Mgrn1<md-2J> PMID:17075880
- Capns1: Capns1<tm1Pag>/Capns1<tm1Pag> PMID:10825211
- Adgra2: Adgra2<tm1.1Vlcg>/Adgra2<tm1.1Vlcg> PMID:21282641
- Spi1: Spi1<tm2b(EUCOMM)Wtsi>/Spi1<tm2b(EUCOMM)Wtsi>
- Adam19: Adam19<Gt(Betageo)1Bbl>/Adam19<Gt(Betageo)1Bbl> PMID:14673146
- Szt2: Szt2<em1(IMPC)Bay>/Szt2<em1(IMPC)Bay>
- E2f4: E2f4<tm1Jrn>/E2f4<tm1Jrn> PMID:10983977
- Tfpi: Tfpi<tm1Gjb>/Tfpi<tm1Gjb> PMID:9819035
- Slc31a1: Slc31a1<tm1Jgt>/Slc31a1<tm1Jgt> PMID:11391004
- Fn1: Fn1<tm4Hyn>/Fn1<tm4Hyn> PMID:17706958
- Vegfa: Vegfa<tm1Pec>/Vegfa<tm1Pec> PMID:10229225
- Hydin: Hydin<hy3>/Hydin<hy3> PMID:18250199
- Rasip1: Rasip1<tm1.1Wye>/Rasip1<tm1.1Wye> PMID:23886837
- Fras1: Fras1<tm1.2Pjsc>/Fras1<tm1.2Pjsc> PMID:22730198
- Jun: Jun<em1(IMPC)Mbp>/Jun<em1(IMPC)Mbp>
- Raf1: Raf1<tm1Ulb>/Raf1<tm1Ulb> PMID:11296227
- Apbb2: Apbb2<tm1.1(KOMP)Vlcg>/Apbb2<tm1.1(KOMP)Vlcg>; Apbb2<tm1.1(KOMP)Vlcg>/Apbb2<+>
- Myo10: Myo10<m1J>/Myo10<m1J> PMID:29229982
- Wdcp: Wdcp<em1(IMPC)Bay>/Wdcp<em1(IMPC)Bay>
- Nmnat2: Nmnat2<em1(IMPC)Mbp>/Nmnat2<em1(IMPC)Mbp>
- Gfi1b: Gfi1b<tm1Sho>/Gfi1b<tm1Sho> PMID:11825872
- C1galt1: C1galt1<tm1.2Staka>/C1galt1<tm1.2Staka> PMID:23794065
- Arid3a (AT-rich interaction domain 3A): Arid3a<tm1b(KOMP)Wtsi>/Arid3a<tm1b(KOMP)Wtsi>
- Nr2f2: Nr2f2<tm1Tsa>/Nr2f2<tm1Tsa> PMID:10215630; Nr2f2<tm1Tsa>/Nr2f2<+> PMID:10215630
- Trim54: Trim54<tm1Eno>/Trim54<tm1Eno> PMID:17360532
- Ift46 (intraflagellar transport 46): Ift46<tm1Cnu>/Ift46<tm1Cnu> PMID:25722189
- Flrt2: Flrt2<tm1Rob>/Flrt2<tm1Rob> PMID:21350012
- Zeb1: Zeb1<tm2Yhi>/Zeb1<tm2Yhi> PMID:9389660; Zeb1<tm1.2Mpst>/Zeb1<tm1.2Mpst> PMID:28176446
- Sptbn1 (spectrin beta, non-erythrocytic 1): Sptbn1<tm1a(EUCOMM)Wtsi>/Sptbn1<tm1a(EUCOMM)Wtsi> PMID:23870131
- Aip: Aip<tm1Bra>/Aip<tm1Bra> PMID:17916558
- Eif4b: Eif4b<em1(IMPC)J>/Eif4b<em1(IMPC)J>
- Smg9: Smg9<em1(IMPC)J>/Smg9<em1(IMPC)J> PMID:27018474
- Thbs2: Thbs2<tm1Bst>/Thbs2<tm1Bst> PMID:9442117
- Lama4: Lama4<tm1Ktry>/Lama4<tm1Ktry> PMID:11809810; Lama4<tm1Ktry>/Lama4<tm1Ktry> PMID:15814800
- Fzd4: Fzd4<tm1Nat>/Fzd4<tm1Nat> PMID:15035989
- Meis1: Meis1<tm1Ngc>/Meis1<tm1Ngc> PMID:14713950; Meis1<tm1Mtor>/Meis1<tm1Mtor> PMID:15882575; Meis1<tm2.1Mtor>/Meis1<tm2.1Mtor> PMID:25363539; 2 more
- Tbc1d20: Tbc1d20<em1(IMPC)Mbp>/Tbc1d20<+>
- Cdk5rap3: Cdk5rap3<tm1b(EUCOMM)Hmgu>/Cdk5rap3<tm1b(EUCOMM)Hmgu> PMID:30635284
- Brap: Brap<em1(IMPC)Mbp>/Brap<+>
- Elp2: Elp2<em2Bjw>/Elp2<em3Bjw> PMID:33976153
- Myb: Myb<tm1b(KOMP)Wtsi>/Myb<tm1b(KOMP)Wtsi>; Myb<tm1b(KOMP)Wtsi>/Myb<+>
- Dis3l2: Dis3l2<em1(IMPC)Bay>/Dis3l2<em1(IMPC)Bay>
- Slk: Slk<Gt(BC0415)Wtsi>/Slk<Gt(BC0415)Wtsi> PMID:24868594
- Vangl2: Vangl2<Lp>/Vangl2<Lp> PMID:14039372
- Ski (ski proto-oncogene): Ski<tm1Cco>/Ski<tm1Cco> PMID:9284043
- Chd2: Chd2<Gt(RRBO46)Byg>/Chd2<Gt(RRBO46)Byg> PMID:19137022; Chd2<Gt(RRBO46)Byg>/Chd2<+> PMID:19137022
- Rasa3: Rasa3<tm1Shiw>/Rasa3<tm1Shiw> PMID:17179160; Rasa3<tm1b(KOMP)J>/Rasa3<tm1b(KOMP)J>
- Pdgfra: Pdgfra<tm2Sor>/Pdgfra<tm2Sor> PMID:9226440; Pdgfra<tm1Sor>/Pdgfra<tm1Sor> PMID:9226440
- Clec1b: Clec1b<tm1.1Ksi>/Clec1b<tm1.1Ksi> PMID:20525685
- Epas1: Epas1<tm1Fong>/Epas1<tm1Fong> PMID:10880563
- Dll1: Dll1<tm1Gos>/Dll1<tm1Gos> PMID:9109488
- Erbb2: Erbb2<l11Jus8>/Erbb2<l11Jus8> PMID:12955145; Erbb2<l11Jus8>/Erbb2<l11Jus8> PMID:25269082
- Rdh10: Rdh10<trex>/Rdh10<trex> PMID:17473173
- Samd1: Samd1<tm1Pfi>/Samd1<tm1Pfi> PMID:36810619
- oed: oed/oed PMID:173621
- Rock2 (Rho-associated coiled-coil containing protein kinase 2): Rock2<tm1Sna>/Rock2<tm1Sna> PMID:12832488
